# generation of catalytic spliceosome for first transesterification step

Organism: Candida albicans SC5314
Source: Gene Ontology annotations
Aspect: biological process
Evidence codes: IBA biological aspect of ancestor

Formation of a catalytic spliceosome complex ready to perform the first splicing reaction. This occurs by an ATP-dependent conformational change of the pre-catalytic spliceosome.

Genes annotated directly (1):
- SYF1: involved in, IBA

Identifier: GO:0000349
Synonyms: formation of catalytic spliceosome for first transesterification step
Parent terms: is a protein-RNA complex assembly; part of spliceosomal conformational changes to generate catalytic conformation
